Organism: Homo sapiens
Source: Probes & Drugs

Targets (4):
- TYK2 (tyrosine kinase 2): biochemical pActivity 5.61
- JAK3 (Janus kinase 3): covalent; biochemical pActivity 7.52
- JAK1 (Janus kinase 1): biochemical pActivity 5.67
- JAK2 (Janus kinase 2): biochemical pActivity 5.75

Compound: PD169567
